# Pheochromocytoma

Organism: Homo sapiens
Source: Harmonizome dataset DISEASES Curated Gene-Disease Association Evidence Scores 2025
Set type: disease
Association: gene-disease associations by integrating evidence from manual literature curation
Measurement: association by literature curation

Pheochromocytomas (also known as chromaffin tumors) produce, store, and secrete catecholamines. Pheochromocytomas usually originate from the adrenal medulla but may also develop from chromaffin cells in or about sympathetic ganglia. A common symptom of pheochromocytoma is hypertension owing to release of catecholamines. (Human Phenotype Ontology, HP_0002666)

Genes (7):
- VHL (von Hippel-Lindau tumor suppressor)
- SDHA (succinate dehydrogenase complex flavoprotein subunit A)
- SDHB (succinate dehydrogenase complex iron sulfur subunit B)
- SDHD (succinate dehydrogenase complex subunit D)
- KIF1B (kinesin family member 1B)
- TMEM127 (transmembrane protein 127)
- RET (ret proto-oncogene)
